# positive regulation of plasma membrane bounded cell projection assembly

Organism: Mus musculus
Source: miEAA, miRPathDB GO Biological process mature

microRNAs (2):
mmu-miR-2861, mmu-miR-16-5p
